ZNF215 (zinc finger protein 215)
Homo sapiens, ChEA3 tissue library, liver

Content: genes co-expressed with the factor in samples of this tissue

Co-expressed genes (300):
BBS7, NCBP2, HAUS1, MAD2L1, PRELID2, SUV39H2, NUP37, H2AZ1, HDAC2, NIPSNAP2, DCUN1D5, ZUP1, VRK1, RTCA, PPAT, POLR2B, TRIM59, DBF4, FAR1, TAF1B, TTK, UBA2, CENPL, GTF2F2, C4orf46,
STMN1, CENPH, CCNB1, OSBPL3, ZNF669, SGO2, ARL4A, HSF2, FBXO5, SPTLC1, ERI1, MELK, MZT1, GAPDH, GINS1, CENPK, WDHD1, MTFR2, KIF18A, IARS1, TXNP6, NSMAF, GTF2H3, LRR1, RPL29P14,
BCAT1, RSL24D1, BORA, CHEK1, TUBA1B, GRSF1, CSTF2, HAT1, PLK4, SLBP, RPL15, KATNA1, PRPF40A, GNL2, CDK7, STAM, CCNB2, CLIC1, ARHGAP11A, EIF3D, ENOPH1, COPS3, TIPIN, UBC, BTG3,
SLC39A10, HAUS6, DLGAP5, GNAI3, WDR54, SEC22C, CKAP2, TEX10, GTF3C3, ZCCHC4, DPCD, ABRAXAS1, NUP93, SKA1, NEDD1, CCNJL, RPS6, BUB3, G2E3, SRI, NUDCD1, IMPDH2, NPM1P26, RAB38, RCN2,
MFAP1, EXOSC9, FHL2, TMEM165, DHX15, CENPQ, CDCA2, TPI1, DYNC1LI1, MND1, CD58, ANXA2P2, FZD3, UBE3D, RP11-203L2.3, GSTCD, ACTL6A, DEPDC1, ZNF681, MTHFD2, VDAC2, ASCC3, ZNF518B, RP11-345J4.5, KIF20B,
RPE, PFDN1, DUSP12, ALDOA, ZSCAN12, MTBP, STARD3NL, TPGS2, AC159540.14, CWC27, NAA15, ANKRD18B, ZNF283, RAN, SNX18P7, PARPBP, NUP58, PIGF, SMARCA5, RPS23, ZNF738, RPL7, ZNF286A, YEATS4, YME1L1,
HK1, WDR76, CENPE, CDC25C, C8orf88, NUP107, HMGN1, AP2B1, RPS3A, TEX15, CBX3, ZGRF1, GTPBP4, DCAF13, ABCE1, MEAK7, RP11-382A20.3, PMAIP1, ARL6IP6, SNRNP40, RPS3, FAR2, GYG1, RHNO1, CAPZA1,
CENPU, PPIH, FANCB, HSPA13, PPP2CA, SNAPC3, ZNF724, ANKRD27, HNRNPLL, RPS19, OGFOD1, PHF6, KPNA2, CCDC43, CCDC169-SOHLH2, FARSB, NUDT21, AQR, INTS9, TRIM6-TRIM34, ZNF714, KANSL2, MSH2, TAMM41, RP11-69L16.5,
VBP1, CA9, CTBP2, GNPDA2, RTRAF, TAF9, RRM2, ESCO2, ZNF850, CDK1, SSB, ZNF468, ZNF551, CCT4, PPP1R12A, PCLAF, CEP76, WDFY1, HJURP, ZNF454, DPY19L2P1, DARS1, SARNP, ZNF256, ULBP2,
BTBD10, CDC23, ABHD17C, FRMD5, OLA1, STXBP5, USP44, NEFH, DIAPH3, STPG1, UBE2T, ATP6V0A2, SINHCAF, ADORA2B, IGBP1, BRCA2, ZDHHC13, DPY19L2, C10orf88, CCDC136, PPIAP11, RPGRIP1L, RARS1, RPL14, GALNT7,
RNF7, PGAM1, HMGN4, HSPA8, AGPAT5, BRIX1, SLC1A5, FBXL2, PDLIM4, HNRNPC, CENPW, SLC25A24, TMA16, NETO2, DNM1L, LARS1, GLMN, KIF14, PTTG1, EIF3M, MATR3, NOA1, EIF4E, WDR45B, BZW2,
ZNF430, GINS3, ZNF620, CKS2, CPSF3, ZNF28, BUB1B, ERCC6L, TRNAU1AP, MCM10, KIF5A, BLM, YTHDF2, EXOC1, RPS18, ZFP82, HACD1, KLHL18, CENPI, CDKN3, GMPS, DNAJC18, FUT9, RNF6, MTF2
